Compound: WAY-602219
Species: Homo sapiens
Database: Probes & Drugs

Targets (24):
- ALDH1A1 (aldehyde dehydrogenase 1 family member A1): biochemical pActivity 5.45
- ALOX12 (arachidonate 12-lipoxygenase, 12S type): biochemical pActivity 5.35
- ALOX15 (arachidonate 15-lipoxygenase): biochemical pActivity 6.7
- APBA1 (amyloid beta precursor protein binding family A member 1): biochemical pActivity 5.94
- APOBEC3G (apolipoprotein B mRNA editing enzyme catalytic subunit 3G): biochemical pActivity 4.9
- CACNA1B (calcium voltage-gated channel subunit alpha1 B): biochemical pActivity 5.94
- CBFB (core-binding factor subunit beta): biochemical pActivity 5.17
- FBXO3 (F-box protein 3): biochemical pActivity 5.0
- FFP: biochemical pActivity 5.2
- HPGD (15-hydroxyprostaglandin dehydrogenase): biochemical pActivity 5.85
- HSD17B10 (hydroxysteroid 17-beta dehydrogenase 10): biochemical pActivity 5.95
- IMPA1 (inositol monophosphatase 1): biochemical pActivity 4.8
- KDM4E (lysine demethylase 4E): biochemical pActivity 5.0
- KMT2A (lysine methyltransferase 2A): biochemical pActivity 4.82
- LEF: biochemical pActivity 5.5
- MAPT (microtubule associated protein tau): biochemical pActivity 4.57
- MEN1 (menin 1): biochemical pActivity 4.82
- MPI (mannose phosphate isomerase): biochemical pActivity 4.63
- PHKA2 (phosphorylase kinase regulatory subunit alpha 2): biochemical pActivity 5.25
- POLB (DNA polymerase beta): biochemical pActivity 4.8
- RORC (RAR related orphan receptor C): biochemical pActivity 4.78
- RUNX1 (RUNX family transcription factor 1): biochemical pActivity 5.17
- RXFP1 (relaxin family peptide receptor 1): biochemical pActivity 4.7
- TP53 (tumor protein p53): biochemical pActivity 4.6
